Compounds and their targets, Probes & Drugs
Organism: Homo sapiens
Each line gives the genes, then the name.

KCNH2 (biochemical pActivity 4.5) -> CWHM-1008
KCNH2 (biochemical pActivity 4.5); SCN9A (biochemical pActivity 6.4; cellular pActivity 6.4) -> PD190429
KCNH2 (biochemical pActivity 4.51); CTSC (covalent; biochemical pActivity 8.3; cellular pActivity 8.3) -> PD138412
KCNH2 (biochemical pActivity 4.52); ADRB3 (biochemical pActivity 8.72); SLC6A2 (cellular pActivity 6.2) -> PD192155
KCNH2 (biochemical pActivity 4.52); CCR1 (biochemical pActivity 8.0; cellular pActivity 7.86) -> CCR1 antagonist 9
KCNH2 (biochemical pActivity 4.52); GRM4 (biochemical pActivity 8.05; cellular pActivity 8.15) -> CHEMBL1830711
KCNH2 (biochemical pActivity 4.52); LTA4H (inhibitor; biochemical pActivity 8.56; cellular pActivity 8.43) -> LYS006
KCNH2 (biochemical pActivity 4.54); CCR2 (cellular pActivity 7.72) -> PD084293
KCNH2 (biochemical pActivity 4.54); SCD1 (biochemical pActivity 6.43) -> SCD1 inhibitor-4
KCNH2 (biochemical pActivity 4.54); SLC16A3 (cellular pActivity 8.3) -> AZD0095
KCNH2 (biochemical pActivity 4.55); CCR2 (cellular pActivity 7.66) -> PD084541
KCNH2 (biochemical pActivity 4.55); FGFR4 (covalent; biochemical pActivity 8.09; cellular pActivity 8.09) -> PD168925
KCNH2 (biochemical pActivity 4.55); GRM4 (allosteric modulator; biochemical pActivity 8.1; cellular pActivity 8.05) -> TC-N 22A
KCNH2 (biochemical pActivity 4.56); KCNA5 (cellular pActivity 5.47) -> PD180591
KCNH2 (biochemical pActivity 4.57); EPHX2 (biochemical pActivity 6.63; cellular pActivity 6.62) -> PD189805
KCNH2 (biochemical pActivity 4.57); EPHX2 (biochemical pActivity 7.89; cellular pActivity 7.96) -> PD189815
KCNH2 (biochemical pActivity 4.58) -> CEFTAROLINE
KCNH2 (biochemical pActivity 4.59); CCR2 (cellular pActivity 8.1) -> PD085117
KCNH2 (biochemical pActivity 4.6); FGFR4 (covalent; biochemical pActivity 7.74; cellular pActivity 7.76) -> PD168922
KCNH2 (biochemical pActivity 4.6); HDAC3 (cellular pActivity 5.36); HDAC1 (cellular pActivity 7.96) -> PD083875
KCNH2 (biochemical pActivity 4.6); MCHR1 (cellular pActivity 7.52) -> PMID25522065-Compound-30
KCNH2 (biochemical pActivity 4.61); INSR (cellular pActivity 6.38); ALK (biochemical pActivity 7.58; cellular pActivity 7.59) -> PD081023
KCNH2 (biochemical pActivity 4.61); NS3 (biochemical pActivity 8.01); NS5B (negative allosteric modulator; biochemical pActivity 7.21; drug target) -> BECLABUVIR
KCNH2 (biochemical pActivity 4.64); CTSC (covalent; biochemical pActivity 8.6; cellular pActivity 8.5) -> PD138445
KCNH2 (biochemical pActivity 4.64); SCN5A (biochemical pActivity 4.55) -> PD191521
KCNH2 (biochemical pActivity 4.65); HDAC1 (biochemical pActivity 7.72; cellular pActivity 7.73) -> PD082807
KCNH2 (biochemical pActivity 4.66); CCR5 (cellular pActivity 8.82) -> PD083376
KCNH2 (biochemical pActivity 4.66); FGFR4 (covalent; biochemical pActivity 8.68; cellular pActivity 8.68) -> PD168871
KCNH2 (biochemical pActivity 4.66); HRH3 (biochemical pActivity 6.4); MCHR1 (biochemical pActivity 7.96; cellular pActivity 7.57) -> AZD1979
KCNH2 (biochemical pActivity 4.67); SLC6A2 (cellular pActivity 6.47); SLC6A4 (cellular pActivity 8.1) -> PD089402
KCNH2 (biochemical pActivity 4.68); CYP2C9 (biochemical pActivity 5.35); SMO (antagonist; biochemical pActivity 8.52; cellular pActivity 9.7) -> AZD8542
KCNH2 (biochemical pActivity 4.69); CYP2C8 (biochemical pActivity 5.17) -> BMS-929075
KCNH2 (biochemical pActivity 4.69); SSTR2 (biochemical pActivity 5.39); KCNJ1 (cellular pActivity 7.14) -> PD190313
KCNH2 (biochemical pActivity 4.69; cellular pActivity 4.69) -> PILSICAINIDE
KCNH2 (biochemical pActivity 4.7); CACNA1B (cellular pActivity 7.8) -> Cav 2.2 blocker 1
KCNH2 (biochemical pActivity 4.7); CCR2 (cellular pActivity 8.15) -> PD081741
KCNH2 (biochemical pActivity 4.7); CNR1 (biochemical pActivity 7.1; cellular pActivity 7.7); CNR2 (cellular pActivity 7.3) -> LBP-1
KCNH2 (biochemical pActivity 4.7); FGFR4 (covalent; biochemical pActivity 8.64; cellular pActivity 8.64) -> PD168929
KCNH2 (biochemical pActivity 4.7); SCN5A (biochemical pActivity 4.85) -> PD189332
KCNH2 (biochemical pActivity 4.7); SCN5A (biochemical pActivity 5.8); SCN9A (biochemical pActivity 7.3; cellular pActivity 7.3) -> PD190451
